Organism: Homo sapiens
Source: Harmonizome dataset Phosphosite Textmining Biological Term Annotations
Set type: biological term
Association: protein-biological term associations by occurrence of biological term in abstracts of publications describing phosphosite on protein
Measurement: association by text-mining

Genes (81):
- MAPK8IP3 (mitogen-activated protein kinase 8 interacting protein 3)
- TH (tyrosine hydroxylase)
- CEBPA (CCAAT enhancer binding protein alpha)
- PTK2 (protein tyrosine kinase 2)
- LEPR (leptin receptor)
- NBN (nibrin)
- PKLR (pyruvate kinase L/R)
- RYR2 (ryanodine receptor 2)
- CELF1 (CUGBP Elav-like family member 1)
- CEBPB (CCAAT enhancer binding protein beta)
- MPZ (myelin protein zero)
- PPP1R1B (protein phosphatase 1 regulatory inhibitor subunit 1B)
- MAPK8 (mitogen-activated protein kinase 8)
- UBTF (upstream binding transcription factor)
- EEF2 (eukaryotic translation elongation factor 2)
- MAPK1 (mitogen-activated protein kinase 1)
- CREB1 (cAMP responsive element binding protein 1)
- MME (membrane metalloendopeptidase)
- CRYAA (crystallin alpha A)
- MAPK3 (mitogen-activated protein kinase 3)
- RPS6KB1 (ribosomal protein S6 kinase B1)
- WRN (WRN RecQ like helicase)
- TP53 (tumor protein p53)
- CDKN2A (cyclin dependent kinase inhibitor 2A)
- GYS1 (glycogen synthase 1)
- PPARGC1A (PPARG coactivator 1 alpha)
- INSR (insulin receptor)
- CRYAB (crystallin alpha B)
- PTPRA (protein tyrosine phosphatase receptor type A)
- PRKCA (protein kinase C alpha)
- HSF1 (heat shock transcription factor 1)
- SLC9A3 (solute carrier family 9 member A3)
- MIP (major intrinsic protein of lens fiber)
- GSK3B (glycogen synthase kinase 3 beta)
- MYBPC3 (myosin binding protein C3)
- PRKD1 (protein kinase D1)
- TERT (telomerase reverse transcriptase)
- EIF4E (eukaryotic translation initiation factor 4E)
- NKX3-1 (NK3 homeobox 1)
- MBP (myelin basic protein)
- SIRT1 (sirtuin 1)
- TBC1D4 (TBC1 domain family member 4)
- PRPF19 (pre-mRNA processing factor 19)
- RPS6 (ribosomal protein S6)
- GRIA1 (glutamate ionotropic receptor AMPA type subunit 1)
- SHC1 (SHC adaptor protein 1)
- BCAR1 (BCAR1 scaffold protein, Cas family member)
- AKT1 (AKT serine/threonine kinase 1)
- LIMK1 (LIM domain kinase 1)
- CAMK2A (calcium/calmodulin dependent protein kinase II alpha)
- ADRB2 (adrenoceptor beta 2)
- MYH9 (myosin heavy chain 9)
- SNCA (synuclein alpha)
- PRKCZ (protein kinase C zeta)
- RPA2 (replication protein A2)
- PDZD11 (PDZ domain containing 11)
- CFL1 (cofilin 1)
- HSPB1 (heat shock protein family B (small) member 1)
- SRC (SRC proto-oncogene, non-receptor tyrosine kinase)
- CAMK2B (calcium/calmodulin dependent protein kinase II beta)
- PLA2G4A (phospholipase A2 group IVA)
- EIF4EBP1 (eukaryotic translation initiation factor 4E binding protein 1)
- MYL2 (myosin light chain 2)
- H3C1 (H3 clustered histone 1)
- MTOR (mechanistic target of rapamycin kinase)
- TSC2 (TSC complex subunit 2)
- KCNE2 (potassium voltage-gated channel subfamily E regulatory subunit 2)
- HIF1A (hypoxia inducible factor 1 subunit alpha)
- TTN (titin)
- H2AX (H2A.X variant histone)
- BRCA1 (BRCA1 DNA repair associated)
- NOS3 (nitric oxide synthase 3)
- RPH3A (rabphilin 3A)
- PLN (phospholamban)
- FOXO3 (forkhead box O3)
- PRKCD (protein kinase C delta)
- FOXO4 (forkhead box O4)
- TPM1 (tropomyosin 1)
- MAPT (microtubule associated protein tau)
- PRKAA2 (protein kinase AMP-activated catalytic subunit alpha 2)
- PXN (paxillin)

Gene list: aging
A developmental process that is a deterioration and loss of function over time. Aging includes loss of functions such as resistance to disease, homeostasis, and fertility, as well as wear and tear. Aging includes cellular senescence, but is more inclusive. May precede death (GO:0016265) and may succeed developmental maturation (GO:0021700). (Gene Ontology, GO_0007568)
